Organism: Caenorhabditis elegans
Source: WormBase anatomy annotations

Genes expressed here (45):
- arl-13 (ADP-ribosylation factor-like protein 13B): WBPaper00024444 | enriched, WBPaper00061340
- arl-6 (ADP-ribosylation factor-like protein 6): WBPaper00024444
- atat-2 (Alpha-tubulin N-acetyltransferase 2): WBPaper00037771 | enriched, WBPaper00061340
- bbs-5 (BBSome complex member bbs-5): WBPaper00013451 | enriched, WBPaper00061340
- che-13 (Intraflagellar transport protein che-13): WBPaper00005786 | enriched, WBPaper00061340
- che-2 (WD_REPEATS_REGION domain-containing protein): WBPaper00003761 | enriched, WBPaper00061340
- daf-7 (Dauer larva development regulatory growth factor daf-7): WBPaper00045859
- dhc-3 (Dynein Heavy Chain): WBPaper00039784; WBPaper00060815 | enriched, WBPaper00061340
- dyla-1 (DYnein Light chain, Axonemal p28 type): WBPaper00039784 | enriched, WBPaper00061340
- dylt-2 (Tctex1 domain-containing protein 2): WBPaper00025051 | enriched, WBPaper00061340
- dyrb-1 (Dynein light chain roadblock): WBPaper00039784
- eat-20 (Abnormal pharyngeal pumping eat-20): WBPaper00003907
- eat-4 (Major facilitator superfamily (MFS) profile domain-containing protein;putative vesicular glutamate transporter eat-4): WBPaper00003349; WBPaper00044482; WBPaper00060815
- efhc-1 (DM10 domain-containing protein): WBPaper00049670; WBPaper00056339 | enriched, WBPaper00061340
- egl-43 (Zinc finger protein egl-43): WBPaper00003422 | enriched, WBPaper00061340
- exc-7 (RRM domain-containing protein): WBPaper00058767
- goa-1 (Guanine nucleotide-binding protein G(o) subunit alpha): WBPaper00002141
- klp-6 (Kinesin-like protein): WBPaper00060815 | enriched, WBPaper00061340
- lin-41 (Protein lin-41): WBPaper00061922
- mapk-15 (Mitogen-activated protein kinase 15): WBPaper00051560; WBPaper00053550 | enriched, WBPaper00061340
- nphp-2 (ANK_REP_REGION domain-containing protein): WBPaper00046152
- npr-1 (Neuropeptide receptor npr-1): WBPaper00005512
- npr-2 (G-protein coupled receptors family 1 profile domain-containing protein): WBPaper00046166
- ocr-4 (Ion transport domain-containing protein): WBPaper00005350; WBPaper00050233 | enriched, WBPaper00061340
- oig-1 (Immunoglobulin domain-containing protein oig-1): uncertain
- osm-5 (Intraflagellar transport protein 88 homolog): WBPaper00004603 | enriched, WBPaper00061340
- osm-6 (Intraflagellar transport protein 52 C-terminal domain-containing protein): WBPaper00002980 | enriched, WBPaper00061340
- osm-9 (Ion transport domain-containing protein): WBPaper00002930; WBPaper00029131; WBPaper00060815 | enriched, WBPaper00061340
- pcrg-1 (Parkin coregulated gene protein homolog): WBPaper00049670 | enriched, WBPaper00061340
- pdfr-1 (Calcitonin receptor-like protein 1): WBPaper00031656
- sax-3 (Protein sax-3): WBPaper00002997; WBPaper00060815
- sax-7 (Fibronectin type-III domain-containing protein;Neuroglian): uncertain
- sox-3 (Transcription factor sox-3): WBPaper00047042 | enriched, WBPaper00061340
- spsb-1 (B30.2/SPRY domain-containing protein;SPRY domain-containing SOCS box protein 1;SPRY domain-containing SOCS box protein 4): uncertain, WBPaper00044287
- sra-35 (Serpentine Receptor, class T): WBPaper00053510
- srg-5 (Serpentine receptor class gamma-5): WBPaper00053510
- tba-9 (Tubulin alpha chain): WBPaper00036195
- tbb-4 (Tubulin beta-4 chain): WBPaper00036195 | enriched, WBPaper00061340
- trpa-1 (Ion transport domain-containing protein;Transient receptor potential cation channel subfamily A member 1 homolog): WBPaper00029313
- ttll-11 (Tubulin polyglutamylase ttll-11): WBPaper00053343
- tub-1 (Tubby protein homolog 1): WBPaper00025051 | uncertain, WBPaper00026699
- tyra-3 (G-protein coupled receptors family 1 profile domain-containing protein): WBPaper00038234 | enriched, WBPaper00061340
- unc-103 (Cyclic nucleotide-binding domain-containing protein;Potassium voltage-gated channel unc-103): WBPaper00027020
- unc-5 (Netrin receptor unc-5): WBPaper00003924
- zfh-2 (Zinc Finger and Homeobox;Zinc finger homeobox protein 4;Zinc finger protein): WBPaper00060123 | enriched, WBPaper00061340

Genes expressed here: WBPaper00024994 | enriched, WBPaper00061340 (5):
clc-6, nphp-4, jbts-14, C33A12.4, nphp-1

Genes expressed here: WBPaper00060123 (16):
- ceh-100 (Homeobox domain-containing protein)
- ceh-18 (Homeobox protein ceh-18;POU domain protein)
- ceh-21 (Homeobox protein ceh-21)
- ceh-30 (Homeobox protein ceh-30)
- ceh-38 (Homeobox protein ceh-38;One cut domain family member)
- ceh-39 (Homeobox protein ceh-39)
- ceh-41 (Homeobox domain-containing protein)
- ceh-44 (Homeobox protein cut-like ceh-44)
- ceh-48 (One cut domain family member)
- ceh-58 (Homeobox domain-containing protein)
- ceh-74 (Homeobox domain-containing protein)
- ceh-82 (Homeobox domain-containing protein)
- ceh-88 (Homeobox domain-containing protein)
- ceh-89 (Homeodomain-only protein)
- nsy-7 (Transcription factor nsy-7)
- vab-3 (Paired box protein 6 homolog)

Genes expressed here: WBPaper00060815 (4):
- acc-2 (Acetylcholine-gated chloride channel subunit acc-2)
- flp-12 (FMRF-Like Peptide)
- ocr-2 (Ion transport domain-containing protein)
- trp-4 (Ion transport domain-containing protein)

Genes expressed here: enriched, WBPaper00061340 (272):
acp-1, acr-20, aqp-12, arcp-1, arl-3, arrd-16, arrd-6, B0198.2, B0416.3, bbs-1, bbs-2, bbs-4, bbs-8, bbs-9, bug-1, C01G5.25, C03A7.2, C06C3.3, C09F5.1, C11D2.3, C18D4.6, C27A2.8, C27D6.1, C31H5.5, C33A12.3,
C43H6.6, C45G9.11, C45G9.14, C45G9.2, C56E10.3, C56G2.4, cal-7, calm-1, cat-6, cccp-1, ccep-290, ccpp-6, ceph-41, cerk-1, cert-1, cfap-20, che-11, che-3, cla-1, cle-1, clec-103, clip-1, cls-1, coel-1, D2085.7,
daf-10, daf-19, daf-42, DH11.5, dhc-4, dhhc-11, dop-2, drp-1, dyf-1, dyf-13, dyf-18, dyf-3, dyf-5, dyf-6, E04F6.10, E04F6.6, EGAP1.1, egl-1, egl-18, egl-21, ent-7, ets-5, exp-2, F01E11.3, F07A11.1,
F11G11.4, F13D12.8, F13E6.2, F14H3.4, F16C3.1, F16C3.2, F16C3.3, F16C3.4, F18E9.1, F30A10.11, F36F2.2, F36F2.8, F39H12.3, F41C3.7, F41G4.7, F45E1.1, F46G11.4, F48E3.9, F49E12.8, F49H12.3, F53G12.4, F55D10.4, F57B7.2, F58B4.2, F58D2.2,
F58D2.5, F58H7.1, F59B10.2, F59F3.6, F59G1.4, fbxb-69, fkh-8, flp-14, flp-16, flp-21, flp-24, flp-27, flp-3, flp-5, fmil-1, gar-1, gasr-8, gcy-33, glb-1, glb-14, glb-22, glb-3, grd-12, grl-21, grl-25,
H10D18.5, H35B03.1, H40L08.3, hil-7, hpo-39, hsp-16.2, hsp-16.41, hsp-16.48, hsp-90, hum-2, ifa-4, ift-139, ift-20, ift-74, ift-81, ifta-1, ifta-2, inpp-1, jkk-1, K01B6.4, K04F10.2, K07A1.5, K07C11.10, K07F5.17, K08F8.7,
K09E2.2, K10C2.2, K11H12.7, klp-13, lgc-20, lgc-30, lim-9, lron-3, M110.8, M70.3, madf-5, marc-3, mec-12, mec-15, mgl-1, mjl-1, mkk-4, mks-1, mks-2, mks-3, mks-5, mks-6, mksr-1, mksr-2, mrp-2,
mrps-14, nhr-183, nhr-236, nlp-51, nlp-53, nlp-58, nlp-71, npr-29, nssp-20, nssp-38, nssp-60, nssp-7, nssp-77, nssp-82, osm-1, osm-12, osta-1, pdf-1, pnc-1, pnc-2, R01H2.8, R02E12.4, R05G6.5, R07E5.17, R07G3.8,
R09H10.1, R10D12.10, R10E12.2, rab-28, rfip-1, seb-3, sel-10, spp-22, sqt-2, srb-13, sri-47, srx-117, syd-1, sym-3, T02G5.3, T04C10.3, T05B9.2, T05C12.11, T05C3.2, T05H4.3, T10B5.4, T14B4.8, T15B7.15, T19D12.6, talp-3,
tbca-1, tbcb-1, tctn-1, ten-1, tent-5, tmc-1, tmem-107, tmem-138, tmem-17, tmem-218, tmem-231, tpan-1, tppp-1, trh-1, tsp-7, ttll-9, ttx-7, twk-23, unc-129, unc-25, unc-46, unc-80, unc-83, W03G9.5, W03G9.9,
wdr-60, xbx-1, xbx-4, Y102A11A.9, Y15E3A.3, Y17D7B.10, Y45G5AM.6, Y47D7A.15, Y53F4B.16, Y54G2A.26, Y57G11B.6, Y71F9AL.2, ZC13.2, ZC132.11, ZC443.2, ZC581.3, zchc-1A, ZK287.1, ZK813.5, ZK867.2, ZK938.3, znf-474

Structure: OLQVR
Quadrant outer labial neuron
Identifier: WBbt:0004431
Parent terms: is a head neuron; is a OLQ; part of anterior ganglion (post); part of OL quadrant ventral right sensillum
